# Meckel syndrome 4

Organism: Xenopus laevis
Source: Alliance of Genome Resources disease annotations
Evidence codes: IEA electronic annotation

A Meckel syndrome that has material basis in an autosomal recessive mutation of the CEP290 gene on chromosome 12q21.32.

Associated genes (1):
- cep290.L (centrosomal protein 290 L homeolog): implicated via orthology, IEA based on CEP290 (Hsa)

Identifier: DOID:0070118
Synonyms: Meckel-Gruber Syndrome, Type 4; Meckel syndrome type 4; MKS4
Parent terms: is a Meckel syndrome; is a polycystic kidney disease; is a polydactyly; is a Encephalocele
